Compound: RS-30199
Species: Homo sapiens
Database: Probes & Drugs

Targets (4):
- HTR1A (5-hydroxytryptamine receptor 1A): allosteric modulator; biochemical pActivity 7.3
- ADRA2C (adrenoceptor alpha 2C): biochemical pActivity 6.9
- ADRA2A (adrenoceptor alpha 2A): biochemical pActivity 6.9
- ADRA2B (adrenoceptor alpha 2B): biochemical pActivity 6.9
